# 14973550-SuppTable2

Organism: Homo sapiens
Source: Harmonizome dataset GeneSigDB Published Gene Signatures
Set type: PubMedID
Association: gene-PubMedID associations by PubMedID of publication reporting gene signature
Measurement: association by data aggregation

Genes (216):
ABCA5, ADD1, AKR1C3, AMPD1, ANXA6, ATP5F1C, ATP5MC1, ATP6V0B, ATP6V1H, ATP7A, B2M, BCKDK, C4BPA, CA3, CACUL1, CAMK2B, CAPN12, CASTOR2, CCL11, CCNB1, CCNB2, CD1C, CDH17, CHCHD2, CKB,
CKMT2, CKS2, CLEC4M, CNN3, CNTN1, COL6A2, COPB1, COPZ2, COQ8A, COX5B, COX6B1, COX7A2, COX7A2L, COX7B, COX7C, COXFA4, CSE1L, CSGALNACT2, CSNK2A1, CTSS, CYCS, CYP19A1, DAD1, DCN, DDX59,
DEK, DMWD, DSC2, DSG1, DUSP1, DVL1, DYNLT1, EEF1B2, EGF, ENO1, EPB41L4B, EPCAM, ERBB4, ERCC4, ERGIC1, ESD, F5, FAM3A, FGA, FGB, FHL3, FXR2, GATA6, GFRA2, GJB2,
GPSM3, GRSF1, GTF2F1, GTF2H4, H4C15, HELZ, HMGA2, HNRNPC, HOXA1, HPN, HSPA9, HSPD1, ID4, IDH1, IFI44L, IFNAR1, IFNGR2, IGF1R, IQGAP1, IRF2, KPNA1, KRT23, KYAT1, LAMA3, LAMB1,
LIMS4, LRP1, LRPPRC, LTBP4, MDH1, MGP, MORF4L2, MYF6, MYH1, MYL1, MYOM1, NDUFA1, NDUFA6, NDUFA9, NEK6, NGB, NIT1, NME1, NOTCH2NLA, NPM1, NTRK2, OAS1, OLA1, P4HA1, PCSK7,
PDPK1, PFDN2, PHB1, PIK3CA, POTEI, PPIA, PRAME, PRPF40A, PRR29, PRSS8, PSG2, PSMC2, PTPRC, PTPRN2, RAPGEF1, RARB, RCAN1, RHEB, RNF181, RPA3, RPL10A, RPL15, RPL24, RPL29, RPL3,
RPL30, RPL31, RPL39, RPL5, RPL6, RPS14, RPS15A, RPS19, RPS21, RPS23, RPS27L, RPS28, RPS3A, RPS6, RPS7, RPS8, RRM2, RYR3, S100A12, SCO1, SEPTIN2, SFN, SKP1, SLC17A7, SLC25A26,
SLPI, SMAD1, SNRPB2, SORBS2, SP110, SRP19, SRP72, SRSF9, SSR2, STC1, TAF12, TAL1, TBCB, TCF3, THOC5, THPO, TM4SF1, TM4SF5, TMEM14C, TNNC1, TP53, TP53BP2, TPM1, TUBA1B, TUBB2B,
TXN, UBE2D3, UBE2T, UBE4A, UCHL3, UQCR11, VAV1, WASL, WWTR1, XRCC5, ZDHHC1, ZFPL1, ZNF117, ZNF607, ZNF721, ZNF814

Study: PMID:14973550
Link: http://genesigdb.org/genesigdb/signaturedetail.jsp?signatureId=14973550-SuppTable2
